Organism: Danio rerio
Source: Gene Ontology annotations
Aspect: biological process
Evidence codes: IGI genetic interaction

Genes annotated directly (1):
- slc3a2a (solute carrier family 3 member 2a): acts upstream of or within, IGI with ZFIN:ZDB-MRPHLNO-120315-2, ZFIN:ZDB-MRPHLNO-120315-3, ZFIN:ZDB-MRPHLNO-120315-4, ZFIN:ZDB-MRPHLNO-120319-1 PMID:22331904

Further genes annotated to more specific terms (7):
- mapk14a (mitogen-activated protein kinase 14a)
- mapk14b (mitogen-activated protein kinase 14b)
- plekho1a (pleckstrin homology domain containing O1a)
- plekho1b (pleckstrin homology domain containing O1b)
- ripor2 (RHO family interacting cell polarization regulator 2)
- tmem182a (transmembrane protein 182a)
- tyrobp (transmembrane immune signaling adaptor TYROBP)

GO term: regulation of syncytium formation by plasma membrane fusion
Any process that modulates the frequency, rate or extent of the formation of a syncytium, a mass of cytoplasm containing several nuclei enclosed within a single plasma membrane, by the fusion of the plasma membranes of two or more individual cells.
Identifier: GO:0060142
Parent terms: is a regulation of cellular component organization
Regulates: regulates syncytium formation by cell-cell fusion
Child terms with annotated genes: regulation of macrophage fusion (1); negative regulation of syncytium formation by plasma membrane fusion (1); positive regulation of syncytium formation by plasma membrane fusion (4); regulation of myoblast fusion (6)
